Disease: Renal tubular disorder
Species: Homo sapiens
Database: DisGeNET, all sources
UMLS: C0151747
Class: Disease or Syndrome

Score 0.1 to 0.3 (33):
- CTNS (cystinosin, lysosomal cystine transporter)
- SLC2A2 (solute carrier family 2 member 2)
- ATP7B (ATPase copper transporting beta)
- CLCNKB (chloride voltage-gated channel Kb)
- COL4A5 (collagen type IV alpha 5 chain)
- COX6B1 (cytochrome c oxidase subunit 6B1)
- COX8A (cytochrome c oxidase subunit 8A)
- COX10 (cytochrome c oxidase assembly factor heme A:farnesyltransferase COX10)
- GCK (glucokinase)
- INS (insulin)
- PDX1 (pancreatic and duodenal homeobox 1)
- KCNJ10 (potassium inwardly rectifying channel subfamily J member 10)
- KCNJ11 (potassium inwardly rectifying channel subfamily J member 11)
- MT-TN (mitochondrially encoded tRNA asparagine)
- MT-TS1 (mitochondrially encoded tRNA serine 1 (UCN))
- MMUT (methylmalonyl-CoA mutase)
- PHEX (phosphate regulating endopeptidase X-linked)
- PLAGL1 (PLAG1 like zinc finger 1)
- PEX19 (peroxisomal biogenesis factor 19)
- SCO1 (synthesis of cytochrome C oxidase 1)
- STAT3 (signal transducer and activator of transcription 3)
- ABCC8 (ATP binding cassette subfamily C member 8)
- KYNU (kynureninase)
- EIF2AK3 (eukaryotic translation initiation factor 2 alpha kinase 3)
- FASTKD2 (FASTK mitochondrial RNA regulator 2)
- TACO1 (translational activator of cytochrome c oxidase I)
- HYMAI (hydatidiform mole associated and imprinted)
- COA8 (cytochrome c oxidase assembly factor 8)
- COX14 (cytochrome c oxidase assembly factor COX14)
- COX20 (cytochrome c oxidase assembly factor COX20)
- SLC34A3 (solute carrier family 34 member 3)
- ZFP57 (ZFP57 zinc finger protein)
- PET100 (PET100 cytochrome c oxidase chaperone)

Score below 0.1, mostly text-mined (31):
- SLC12A3 (solute carrier family 12 member 3)
- CLCN5 (Cl-/H+ antiporter 5)
- HAVCR1 (hepatitis A virus cellular receptor 1)
- AFP (alpha fetoprotein)
- CD14 (CD14 molecule)
- CD68 (CD68 molecule)
- ACKR2 (atypical chemokine receptor 2)
- ABCC2 (ATP binding cassette subfamily C member 2)
- F2 (coagulation factor II, thrombin)
- FAH (fumarylacetoacetate hydrolase)
- HNF4A (hepatocyte nuclear factor 4 alpha)
- HSPD1 (heat shock protein family D (Hsp60) member 1)
- IGF1 (insulin like growth factor 1)
- INSR (insulin receptor)
- KMT2A (lysine methyltransferase 2A)
- NAGLU (N-acetyl-alpha-glucosaminidase)
- PROC (protein C, inactivator of coagulation factors Va and VIIIa)
- REN (renin)
- SCN7A (sodium voltage-gated channel alpha subunit 7)
- SOD2 (superoxide dismutase 2)
- TXN (thioredoxin)
- PAX8 (paired box 8)
- FHL5 (four and a half LIM domains 5)
- TXNIP (thioredoxin interacting protein)
- OGA (O-GlcNAcase)
- CABIN1 (calcineurin binding protein 1)
- HSPA14 (heat shock protein family A (Hsp70) member 14)
- NBAS (NBAS subunit of NRZ tethering complex)
- UQCC2 (ubiquinol-cytochrome c reductase complex assembly factor 2)
- ABCC10 (ATP binding cassette subfamily C member 10)
- MIR200A (microRNA 200a)
